ubiquitin-like protein reader activity
Mus musculus, Gene Ontology annotations

A molecular adaptor that recognizes and binds a target protein containing a ubiquitin-like modification and that brings the target protein into contact with another protein to allow those proteins to function in a coordinated way.

Identifier: GO:0140035
Synonyms: ubiquitination-like modification-dependent protein binding; ubiquitination-like protein reader activity
Parent terms: is a protein-macromolecule adaptor activity
Child terms with annotated genes: ubiquitin-modified protein reader activity (20); UFM1-modified protein reader activity (3)
Aspect: molecular function
Evidence codes: IEA electronic annotation; ISO sequence orthology

Genes annotated directly (1):
- Stk38 (serine/threonine kinase 38): enables, IEA; ISO

Further genes annotated to more specific terms (22):
- Ankrd13d (ankyrin repeat domain 13 family, member D)
- Plaa (phospholipase A2, activating protein)
- Ddrgk1 (DDRGK domain containing 1)
- Vcp (valosin containing protein)
- Pex1 (peroxisomal biogenesis factor 1)
- Ccdc38 (coiled-coil domain containing 38)
- Pex6 (peroxisomal biogenesis factor 6)
- Dnajb2 (DnaJ heat shock protein family (Hsp40) member B2)
- Sqstm1 (sequestosome 1)
- Fan1 (FANCD2/FANCI-associated nuclease 1)
- Saysd1 (SAYSVFN motif domain containing 1)
- Ankrd13b (ankyrin repeat domain 13b)
- Usp15 (ubiquitin specific peptidase 15)
- Riok3 (RIO kinase 3)
- Ankrd13a (ankyrin repeat domain 13a)
- Uimc1 (ubiquitin interaction motif containing 1)
- Dnajc2 (DnaJ heat shock protein family (Hsp40) member C2)
- Trp53bp1 (transformation related protein 53 binding protein 1)
- Rnf169 (ring finger protein 169)
- Hgs (HGF-regulated tyrosine kinase substrate)
- Jarid2 (jumonji and AT-rich interaction domain containing 2)
- Faap20 (Fanconi anemia core complex associated protein 20)
